Organism: Caenorhabditis elegans
Source: WormEnrichr library GO Biological Process AutoRIF Predicted zscore
Set type: genes predicted for the term from their co-expression with genes already linked to it

Genes (200):
abi-1 acs-19 air-1 aka-1 algn-9 app-1 atx-3 B0035.3 B0261.7 C01G8.1 C04B4.2 C04G6.4 C27C12.3 C27D9.1 C27F2.9 C30F12.2 C47E12.2 cchl-1 cct-2 cdc-48.1 cey-2 cey-3 cgh-1 cgt-3 cogc-5
cogc-6 copd-1 cpn-1 cpna-3 ctns-1 cyb-2.1 cyb-2.2 cyld-1 D2023.6 dab-1 dagl-2 daz-1 deps-1 dhhc-6 dhs-22 dnj-16 dvc-1 egg-3 eif-2A enol-1 ent-5 erfa-3 erl-1 F02E8.4 F11A10.5
F18A1.7 F25B4.7 F25B5.6 F33H2.2 F35C11.5 F35G2.1 F37A4.1 F44E7.4 F55A11.7 F55A12.5 F56C9.3 fbxc-50 gei-14 gen-1 gld-3 gldi-2 gldi-5 gly-20 gly-3 gpdh-3 gras-1 gyg-2 H14A12.3 H27A22.1 him-3
him-8 hop-1 hpo-40 hrde-2 hrdl-1 hrpk-1 hxk-1 ikke-1 ile-1 ima-1 ima-2 imp-2 imp-3 inx-14 K04F10.3 K07H8.2 K08E4.3 K08F4.3 K09E3.7 kars-1 kbrl-1 lotr-1 lsl-1 M01F1.4 marc-3
mboa-2 meg-1 memi-1 mex-5 mex-6 mfsd-13.1 miga-1 mina-1 mip-1 mogs-1 mspn-1 neg-1 nhr-66 nish-1 nmrk-1 nra-2 oma-2 oops-1 paqr-1 pas-1 pdhk-2 pgap-1 pgm-3 pho-5 pos-1
ppm-1.A pst-1 ptr-2 puf-11 puf-3 puf-5 puf-6 puf-7 pup-2 pyk-1 pzf-1 R02F2.4 R04D3.3 rad-54.L ran-3 rbg-3 rev-3 rmd-1 rml-1 rpn-5 rpt-1 sahd-1 sel-11 skr-17 slfl-5
spn-4 spsb-2 sqv-5 sqv-7 srdf-3 suco-1 szy-4 T04A8.7 T05A7.1 T05H10.1 T09F3.2 T10C6.6 T12C9.7 T13F2.6 T19A6.1 T21B10.4 T22D1.5 T23B12.6 tag-340 tbc-3 tbx-36 tdc-1 trcs-1 uba-1 ucp-4
ufd-3 ugtp-1 usip-1 vacl-14 vha-7 vpr-1 vps-35 W05F2.3 W06B4.1 W08F4.3 wago-1 wdr-4 xrep-4 Y18D10A.11 Y32H12A.7 Y47D9A.1 Y57E12AL.1 zif-1 zipt-7.1 ZK1236.1 ZK546.2 ZK616.5 ZK632.4 ZK973.1 zyg-11

Set: nucleotide-sugar metabolic process (GO:0009225)
